Compound: TOLRESTAT
Species: Homo sapiens
Database: Probes & Drugs

Targets (5):
- AKR1C21: biochemical pActivity 4.49
- AKR1A1 (aldo-keto reductase family 1 member A1): biochemical pActivity 5.92; cellular pActivity 7.19
- AKR1B10 (aldo-keto reductase family 1 member B10): biochemical pActivity 7.3
- AKR1B1 (aldo-keto reductase family 1 member B): inhibitor; biochemical pActivity 7.33; drug target
- SIGMAR1 (sigma receptor chaperone 1): binding agent
